Organism: Caenorhabditis elegans
Source: WormEnrichr library Coexpression Predicted GO Biological Process 2018
Set type: genes predicted for the term from their co-expression with genes already linked to it

Genes (173):
acl-9, act-2, air-1, aos-1, arl-8, arv-1, arx-7, asd-1, atg-5, bath-41, bath-42, blos-1, blos-4, brc-1, bud-31, C01A2.4, C04B4.2, C07H6.2, C30B5.2, cap-2, ccnk-1, ccz-1, cdc-42, cdd-2, ced-2,
ced-4, cfap-20, cfim-1, cks-1, cni-1, cpna-3, cpsf-4, cup-15, cutc-1, cyb-2.1, cyb-2.2, cyn-10, cyy-1, dad-1, daf-18, dhfr-1, dlc-1, dnj-9, dpy-30, dscc-1, dvc-1, E02H4.6, ekl-4, emc-6, ensa-1,
evl-18, exos-3, F26D11.1, fath-1, fem-2, fem-3, frh-1, fsn-1, gfl-1, gld-3, gtf-2H3, his-74, hsb-1, hst-6, idi-1, jmjd-2, kbp-1, lag-1, lcmt-1, let-49, let-70, let-92, lgg-3, lig-4, lin-37,
lin-54, lsm-1, mbk-2, mdt-10, mdt-8, meg-1, meg-2, mei-1, mek-1, mel-26, memb-1, mex-5, mex-6, mif-3, mrg-1, mvb-12, npp-18, nse-1, num-1, nxt-1, nyn-2, ooc-3, otub-1, pal-1, pas-6,
pbs-2, pbs-4, pbs-7, pfn-1, phip-1, pie-1, pigu-1, pigv-1, plin-1, pmlr-1, pos-1, pph-6, pqn-51, prel-1, prp-18, prx-14, psf-1, puf-6, rad-51, ran-1, ran-4, rbm-22, rfc-3, rnf-5, rnp-1,
rnp-4, rpb-7, rpn-7, rpt-1, rpt-4, rpt-5, rsp-4, rsp-6, sam-4, samp-1, sand-1, sao-1, saps-1, sftb-6, snap-1, snpn-1, snr-6, spcs-2, spn-4, spr-2, srdf-3, ssup-72, sup-17, sur-6, swah-1,
szy-2, T03F1.12, T13F2.2, taf-10, taf-11.3, taf-13, tbp-1, tdpt-1, tram-1, ubc-18, ubc-20, ubc-9, unc-57, usp-46, vps-29, vps-37, W09G3.8, xpo-2, Y57E12AL.6, Y57G11C.33, zhit-1, zipt-11, ztf-8

Gene list: receptor metabolic process (GO:0043112)
